Organism: Caenorhabditis elegans
Source: WormEnrichr library GO Biological Process AutoRIF Predicted zscore
Set type: genes predicted for the term from their co-expression with genes already linked to it

Genes (199):
afd-1, agr-1, ajm-1, ama-1, ani-1, apc-17, aqp-2, arid-1, ark-1, atf-2, attf-3, atx-2, B0353.1, B0393.5, B0511.12, bet-1, bltp-2, bris-1, C06B8.7, C08G9.2, C09F5.1, cam-1, cbp-1, ccep-290, ccr-4,
cdc-25.2, cdh-3, cdh-9, ceh-58, cey-1, chd-7, chts-1, cip-2A, clec-78, cmtr-1, cnk-1, cnt-2, coh-1, col-121, col-76, crb-1, csk-1, cutl-28, cwn-2, D2005.6, daf-19, ddr-2, dex-1, dgn-1, dip-2,
dlg-1, dlgr-1, dpy-14, dpy-17, dpy-21, dyf-7, ebax-1, egl-27, egl-46, egrh-3, ephx-1, exc-4, eya-1, F07C6.4, F11D5.1, F13B12.6, F13H10.5, F14B4.1, F47G4.4, F48E3.9, F52G3.1, F53B3.5, F57B1.6, fhod-1, flcn-1,
frl-1, ftt-2, gck-4, gei-13, gei-4, gei-8, grdn-1, hbl-1, hch-1, hecd-1, hmp-1, hmr-1, hrpr-1, hrpu-1, ifa-3, igcm-3, insc-1, K09F5.6, lat-1, ldb-1, let-418, let-502, let-526, let-711, lgl-1,
lin-13, lin-36, lron-11, M01B12.4, M03C11.3, mab-20, maco-1, magu-4, mask-1, mbk-2, mel-11, mel-28, mig-38, mig-6, mrck-1, nab-1, npp-7, osg-1, par-3, pat-9, pis-1, plx-1, plx-2, pod-1, pop-1,
ppm-1.D, pqn-15, pqn-20, pqn-41, pqn-59, pqn-73, pqn-80, pqn-87, ptr-25, R09E10.5, rbm-26, rga-2, rga-4, rga-9, rig-4, rin-1, sam-10, sax-3, sax-7, scc-2, scc-3, sdn-1, set-16, set-19, set-26,
sfa-1, sma-1, smc-4, smp-1, snrp-200, sop-3, spat-3, spc-1, spk-1, src-1, ssl-1, sup-26, sut-2, swsn-1, syd-2, syg-2, T04F8.9, T05A7.11, T09B4.5, T20F5.4, T24B8.7, tag-273, tam-1, ten-1, toca-1,
tol-1, top-2, tres-1, tsct-2, tsp-17, ttbk-7, twk-31, unc-34, unc-40, unc-70, unc-71, unc-84, vab-1, W03G11.4, W04A8.6, wnk-1, wve-1, Y34D9A.7, Y50D7A.8, Y75B8A.6, Y92H12BR.7, zfp-1, ZK1010.8, ZK822.1

Set: regulation of smooth muscle contraction (GO:0006940)
